Organism: Mus musculus
Source: miEAA, MNDR precursor

microRNAs (1):
mmu-mir-155

microRNA set: Meningitis listeria
